Organism: Homo sapiens
Source: ChEA3 tissue library, colon
Content: genes co-expressed with the factor in samples of this tissue

Co-expressed genes (300):
NR4A2 CLEC4F OR52J1P GPR183 NR4A3 CD83 OR2T7 FCER1A C17orf107 FCGR2C SCN4B CCL3L1 KCTD9P1 RPL32P1 ZNF331 USP17L6P PRDM1 CH17-8C20.5 FLT3 CIITA FAM180B NUCLEOLINP2 PSMD8P1 RP13-228J13.8 IGHEP2
U82671.8 PRR30 TTYH2 ADGRE4P RP11-254B13.4 MTCO1P1 CD1E RP11-1109M24.13 HLA-DOA PHACTR1 HLA-DRB8 ASTL ZFP36 SSX5 QRSL1P3 KDM6B HLA-DPA1 KLF3P1 GPX6 CCL3L3 IL18BP MRPL37P1 EIF4E1B HLA-DQB2 HLA-DPB1
HLA-DRB9 KRTAP4-2 CXCR4 CYSLTR2 OR10J2P MAGEC3 RP11-34E5.4 RP11-404F10.6 C10orf71 RP11-404O13.4 CCL4L2 PTGS2 RP11-460E7.8 KRT82 SERPINB9 CYP2A7P1 USP17L9P MPEG1 MTRNR2L11 RASGEF1B HLA-DMA PLAUR CLEC10A HLA-DQB1 CSF1R
LY9 RP11-147B8.4 CYP11A1 CCL22 E2F4P1 NANOGP4 IL1B OR5M5P AC010733.5 MTCYBP23 AC009299.4 CD207 RP11-925D8.3 SDR42E1P5 CNGA4 MTND4P14 CYP2F1 SFMBT2 NFKBID HLA-DRA LIPN MTATP6P17 BHLHE40 NFKB1 RP11-12A2.1
CD80 NONOP2 MS4A14 MTND5P3 TMEM273 NLRP3 ERVW-2 MTCO3P31 NEK4P1 AC073135.4 ETV3 RP3-393P12.1 RP11-989E6.11 ZNF415P1 FOXI2 OR51F2 ADA2 RPS23P8 OR7E136P ARL4C TNFAIP3 MTND1P24 HLA-DRB4 C10orf53 KCTD9P3
RP11-112L18.1 SLAMF8 MTND5P32 CCL3 CD1C TRAF1 AC011999.1 IL9RP2 RCVRN OR5AU1 DUSP2 OR2AT2P RNASE13 PRAMEF9 OR7E83P GPR132 RP11-321E2.2 FGD2 OR56A3 CCL4 ANKRD66 CD101 AC139712.2 OR5B2 DOCK10
HNRNPA3P13 OXCT2 CELA2B SMR3A GS1-600G8.4 RP11-153M7.1 CRLF2 OR2L8 XXBAC-BPG16N22.5 NFKBIA RP11-470B22.1 ICAM1 CCRL2 CREM KIR3DL1 LDLRAD4 KPRP MTCYBP3 OR7E1P MUC15 SIGLEC30P MS4A4E MTCO2P23 ELMO1 MTND5P29
ZNF366 CYRIA OR2L2 MTCO2P7 GLUD1P9 SRMP1 RP11-674I16.1 PDLIM1P4 HLA-DMB ATP8B4 CAP2P1 MFRP CCR5 FPR3 TRBVB MTND1P30 C5orf58 OR1D3P SNAI1 PRAMEF18 PRMT9 OR7E100P SLAMF7 KLHL6 RPL5P21
OR51D1 LRRC18 RP11-15J23.1 IL36B OR7E23P MTCO3P35 FGFR3P5 MTCYBP13 STARP1 RP11-212J19.1 RGS1 MTND4P22 AC005255.6 TIFAB RP11-507K12.1 MTCO2P31 MTCO1P9 DCAF8L1 OR8B2 OR2T34 OR52E6 PHACTR2P1 OR8U3 DNM1P34 OR2T2
MTND5P23 OR2L5 OR10D3 USP36 BPIFB6 PFKFB3 TAF9BP1 GAPDHP47 RP11-444K7.8 MEPE TEX13B CTC-327F10.1 AOAH GABRP DNM1P31 OR4A14P FOSL2 CD86 MTATP6P22 MTRNR2L3 ZEB2 PLA2G7 AHR ST18 RP11-12A20.7
RP11-928F19.3 OR10C1 KRT77 RCC2P7 OR6D1P TTLL9 CRIPTOP6 OR2B11 FAM8A6P DISC1 IL10RA KRTAP10-5 HIVEP3 OR5B21 EIF4EP1 HLA-DPA2 DNAJB8 RP11-87O11.1 DIPK1C RP11-577N1.2 GAPDHP53 OTUD1 AL137860.1 POM121L2 CD4
RP11-575G13.2 GPR84 OR2AT4 MC2R MAP3K8 OR7E94P RP11-638I2.10 DUSP10 TET2 CHIA IL10 TNRC18P1 EGR3 MTND2P24 RP1-3E10.2 SDS MTCO3P4 OR7E129P DCDC1 GRK3 NAP1L4P1 OR2AK2 TNF PTPRE FCGR2B

Transcription factor: EGR2 (early growth response 2)
